Cell type: Endothelial cell, Epithelium
Species: Homo sapiens
Database: CellMarker 2.0
Cell Ontology: CL:0000115
Papers: Spatiotemporal analysis of human intestinal development at single-cell resolution. Cell 2021 (PMID 33406409) | SARS-CoV-2 activates lung epithelial cell proinflammatory signaling and leads to immune dysregulation in COVID-19 patients. EBioMedicine 2021 (PMID 34311326)
Tissue: Epithelium
Condition: normal

Marker genes (34):
- ACKR1 (atypical chemokine receptor 1 (Duffy blood group)): experiment (PMID 33406409)
- ADGRG6 (adhesion G protein-coupled receptor G6): experiment (PMID 33406409)
- AFG1L (AFG1 like ATPase): experiment (PMID 33406409)
- APLNR (apelin receptor): experiment (PMID 33406409)
- CALCRL (calcitonin receptor like receptor): experiment (PMID 33406409)
- CCL2 (C-C motif chemokine ligand 2): experiment (PMID 33406409)
- CD69 (CD69 molecule): experiment (PMID 33406409)
- CENPF (centromere protein F): experiment (PMID 33406409)
- CHST1 (carbohydrate sulfotransferase 1): experiment (PMID 33406409)
- DLL4 (delta like canonical Notch ligand 4): experiment (PMID 33406409)
- EDNRB (endothelin receptor type B): experiment (PMID 33406409)
- GINS2 (GINS complex subunit 2): experiment (PMID 33406409)
- GJA5 (gap junction protein alpha 5): experiment (PMID 33406409)
- HEY1 (hes related family bHLH transcription factor with YRPW motif 1): experiment (PMID 33406409)
- IGFBP3 (insulin like growth factor binding protein 3): experiment (PMID 33406409)
- ITGB4 (integrin subunit beta 4): experiment (PMID 33406409)
- LDHB (lactate dehydrogenase B): experiment (PMID 33406409)
- LGALS1 (galectin 1): experiment (PMID 33406409)
- LRG1 (leucine rich alpha-2-glycoprotein 1): experiment (PMID 33406409)
- LYVE1 (lymphatic vessel endothelial hyaluronan receptor 1): experiment (PMID 33406409)
- MKI67 (marker of proliferation Ki-67): experiment (PMID 33406409)
- PCLAF (PCNA clamp associated factor): experiment (PMID 33406409)
- PECAM1 (platelet and endothelial cell adhesion molecule 1): experiment (PMID 34311326)
- PLVAP (plasmalemma vesicle associated protein): experiment (PMID 33406409)
- PRCP (prolylcarboxypeptidase): experiment (PMID 33406409)
- PRND (prion like protein doppel): experiment (PMID 33406409)
- PROX1 (prospero homeobox 1): experiment (PMID 33406409)
- RELN (reelin): experiment (PMID 33406409)
- RGCC (regulator of cell cycle): experiment (PMID 33406409)
- TOP2A (DNA topoisomerase II alpha): experiment (PMID 33406409)
- TYMS (thymidylate synthetase): experiment (PMID 33406409)
- UNC5B (unc-5 netrin receptor B): experiment (PMID 33406409)
- VWA1 (von Willebrand factor A domain containing 1): experiment (PMID 33406409)
- VWF (von Willebrand factor): experiment (PMID 33406409)
